Organism: Drosophila melanogaster
Source: Alliance of Genome Resources curated wild-type expression

Genes expressed here (1):
- odd (odd skipped): (third instar larval stage, in situ reporter) PMID:25653345; (third instar larval stage, in situ reporter) PMID:23749685; 1 more

Structure: larval odd neuron of the inferior protocerebrum
Neuron of the larval brain that arborizes in the posterior inferior protocerebrum (CPM). It expresses odd skipped (FBgn0002985). There are 5 of these neurons, with some extending contralaterally.
Identifier: FBbt:00111632
Synonyms: larval Odd neuron of the inferior protocerebrum
Parent terms: is a supraesophageal ganglion neuron; is a larval interneuron
